# Sparse and thin eyebrow

Organism: Homo sapiens
Source: Enrichr library DisGeNET
Set type: genes associated with a disease
Resource: https://www.disgenet.org

Genes (57):
RIN2, SOX18, NAA10, TP63, GJB2, SIN3A, RPS28, ZMPSTE24, LIPH, RNU4ATAC, ITGA3, B4GALT7, EDARADD, CRIPT, ALX4, CDH3, KANK2, SOS1, BRF1, UBE3B, RMRP, RPL21, DSP, SNRPE, NECTIN4,
JUP, SPINK5, SAT1, EDNRA, GJB6, CHST3, DSG4, EBP, FIG4, HDAC4, DOLK, ANTXR1, KRT17, MBTPS2, GNPTAB, TRPS1, EDA, HR, B3GALT6, KRT74, MEGF8, LMNA, NECTIN1, KMT2D, LPAR6,
SOS2, EDAR, APCDD1, KDM6A, CLDN1, TWIST2, BANF1
